# nuclear type mitochondrial complex I deficiency 17

Organism: Homo sapiens
Source: Rat Genome Database disease ontology annotations
Evidence codes: IAGP association of genotype and phenotype

A nuclear type mitochondrial complex I deficiency that has material basis in homozygous or compound heterozygous mutation in the NDUFAF6 gene on chromosome 8q22.1.

Genes annotated directly (1):
- NDUFAF6 (NADH:ubiquinone oxidoreductase complex assembly factor 6): IAGP from ClinVar; IAGP from OMIM; IAGP from ClinVar PMID:25741868; 1 more

Identifier: DOID:0112078
Synonyms: MC1DN17
Parent terms: is a autosomal recessive disease; is a nuclear type mitochondrial complex I deficiency
